microRNA set: mir-484
Organism: Rattus norvegicus
Source: miEAA, miRBase Family precursor

microRNAs (1):
rno-mir-484
